Disease: benign neoplasm
Species: Mus musculus
Database: Alliance of Genome Resources disease annotations
Description: A disease of cellular proliferation that results in abnormal growths in the body which lack the ability to metastasize.
Identifier: DOID:0060072
Synonyms: benign neoplasms
Parent terms: is a disease of cellular proliferation
Child terms with annotated genes: cell type benign neoplasm (613); organ system benign neoplasm (431); hamartoma (24)
Further genes annotated only to more specific terms: 756
Evidence codes: IEA electronic annotation; TAS traceable author statement

Associated genes (14):
- Dlg2 (discs large MAGUK scaffold protein 2): implicated via orthology, IEA based on dlg1 (Dme)
- Dlg3 (discs large MAGUK scaffold protein 3): implicated via orthology, IEA based on dlg1 (Dme)
- Lats1 (large tumor suppressor): implicated via orthology, IEA based on wts (Dme)
- Nras (Nras proto-oncogene, GTPase): implicated via orthology, IEA based on Ras85D (Dme)
- Lats2 (large tumor suppressor 2): implicated via orthology, IEA based on wts (Dme)
- Scrib (scribbled planar cell polarity): implicated via orthology, IEA based on scrib (Dme)
- Erbb2 (erb-b2 receptor tyrosine kinase 2): implicated, TAS (Tg(Erbb2*)#Maed) PMID:29670173 | implicated via orthology, IEA based on Erbb2 (Rno)
- Dlg1 (discs large MAGUK scaffold protein 1): implicated via orthology, IEA based on dlg1 (Dme)
- Alg3 (ALG3 alpha-1,3- mannosyltransferase): implicated via orthology, IEA based on Alg3 (Dme)
- Dlg4 (discs large MAGUK scaffold protein 4): implicated via orthology, IEA based on dlg1 (Dme)
- Sult1a1 (sulfotransferase family 1A, phenol-preferring, member 1): implicated via orthology, IEA based on SULT1A1 (Hsa)
- Kras (Kras proto-oncogene, GTPase): implicated via orthology, IEA based on Ras85D (Dme)
- Alg9 (ALG9 alpha-1,2-mannosyltransferase): implicated via orthology, IEA based on Alg9 (Dme)
- Hras (Hras proto-oncogene, GTPase): implicated via orthology, IEA based on Ras85D (Dme)
